HMX2 (H6 family homeobox 2)
Homo sapiens, ChEA3 tissue library, skin

Content: genes co-expressed with the factor in samples of this tissue

Co-expressed genes (300):
GRIK5, KCNH2, EPHA8, SNCB, ENHO, ZIC2, EMX1, FEZF1, GFY, JPH4, SYNDIG1L, TMEFF1, ANKRD24, FAM163B, CACNA2D2, CHST8, MSX2P1, PRR36, BHLHA9, SYT3, SALL3, LCN10, OLIG3, C19orf84, SULT4A1,
PABPC1L2B, KCND2, RBPMS2, UCMA, WFIKKN1, TAC3, CLDN3, SLC8A2, CHST13, TMEM82, JPH3, GAL3ST3, GABRD, TMBIM7P, YBX2, ZIC5, PLPPR3, C1QL2, UNC13A, NUP210, LHFPL4, EIF4E1B, LINGO1, ALPL, IQSEC3,
KCNJ4, KLHL23, COL26A1, IGLON5, ENTREP2, PODXL, CCDC92B, CNTN2, SYT9, RP11-392E22.3, SYT13, ECEL1P1, CENPVL3, OLFM1, LY6L, ZSCAN10, C16orf96, FAM220CP, LPCAT1, PHF21B, OTX2, PRKCG, KIF1A, MGAT3, VDAC2P4,
PDIA2, KIRREL2, IGFBP2, CENPVL1, RP11-141O19.1, FRG2EP, GH2, CELA2B, CACNG5, CTC-523E23.10, RIMS4, SYT6, CLDN6, RP11-566K19.9, ODF1, RP6-60B16.1, UTF1, RP5-1033H2.1, LINC03052, GRXCR1, TRAV40, GSG1L2, RP1-57E3.1, VN1R76P, RP11-718L23.1,
MARK2P10, ATP1A2, ATP2B3, H2AB2, PHC1, ADGRL1, SLC25A15P3, CBX2, PRAMEF18, CTD-2151A2.2, IGSF21, HCN4, GABRB3, VRTN, CRHR1, LRRK1, ANKRD34B, GPR88, PHC1P1, LRFN2, OR13C3, CELSR3, PTPN5, CATSPER4, RP11-326L9.2,
GKN3P, RP3-400B16.2, CTD-2525I3.8, RP11-486E2.1, IFNL4P1, KCNH7, PSIP1, HES3, RP11-121C6.4, PALM3, RP11-365D9.1, SCG3, CACNG7, RP11-554D14.2, RP1-302G2.5, CCER2, IL2, KLHL14, LINGO2, GTF3AP1, PSMA8, RP11-424M22.1, GALNT17, PVALB, ABCC8,
GPC4, MTCO1P31, RP11-788M5.3, RCOR2, KIF5C, NKAIN1, AC114783.1, NIPSNAP1, EFNA2, PDYN, SLC7A3, CYP2S1, LAPTM4B, GPC3, B3GNT7, DACH1, RP11-372E1.7, KRABD5P1, RP11-216L13.16, TMEM59L, ADD2, CYP26A1, RP11-528A10.1, B3GALT5, RP11-335L23.2,
SCN4A, PROKR1, MSH2, NXF5, LARGE2, ATP1A3, FIGNL2, PDZD4, SLC16A1, CNMD, SMPDL3B, ZDHHC19, GPR156, CPLX3, MS4A12, CHST4, RP11-248E9.7, TMEM121B, SLC2A3, PRSS50, PODXL2, FAM171A2, SSTR5, SRRM5, PDE9A,
AC243734.1, MCRIP2P1, KCTD9P6, CPLX2, SPTBN4, ZIC3, FGFR4, CH507-42P11.1, ADAM11, HTR1A, TPSG1, ARID3B, MPP2, MMP25, CAMKV, SCAMP5, AC009487.6, CLPSL2, OTOF, PARP1, GPC2, EPHA7, PRSS46P, C13orf42, RTN4RL2,
GRM4, RP3-450M14.1, RAC3, GLDC, RP5-875O13.7, SLC29A1, LRRN1, NMRK2, ELAVL2, SEZ6L2, CTB-88F18.4, KCNG3, CACNA1B, UNC5D, STK25P1, ADCYAP1R1, ADCY5, SFRP1, LRFN1, SEZ6L, NLGN4X, RP4-669B10.6, N4BP3, HRH3, EDA,
VWDE, HIGD1AP5, TAFA4, FAM236A, TMEM74, SETP22, ADRA2B, CUZD1, KLHDC7A, FAM131B, SINHCAF, RP11-780M14.1, NASP, RPL12P9, COX7A2P1, RPF2P1, CILP2, ANP32CP, NCAPG2, LIN28B, RNF2P1, MSH6, GPR27, KCNQ2, AMBP,
SALL4P7, MED15P6, RHOXF1P1, CA11, HEPACAM2, OGDHL, ENO2, RP11-420O16.2, ABCA3, DAZL, MYO3A, GDF1, UNG, ASB12, AC097533.1, EPHA1, LRRC37A12P, PELP1, USP44, ANOS1, SYT1, LRTM2, KLRG2, GRIN1, C2orf78
